SUMO-ubiquitin ligase activity
Candidozyma auris, Gene Ontology annotations

Isoenergetic transfer of SUMO from one protein to an existing ubiquitin chain via the reaction X-ubiquitin + Y-ubiquitin = Y-ubiquitin-ubiquitin + X, where both the X-ubiquitin and Y-ubiquitin-ubiquitin linkages are thioester bonds between the C-terminal glycine of ubiquitin and a sulfhydryl side group of a cysteine residue.

Identifier: GO:0140082
Parent terms: is a SUMO ligase activity
Aspect: molecular function
Evidence codes: IEA electronic annotation

Genes annotated directly (1):
- B9J08_001083: enables, IEA
